Organism: Mus musculus
Source: miEAA, miRTarBase mature

microRNAs (1):
mmu-miR-124-3p

microRNA set: Vmac
